# DNA synthesis involved in DNA repair

Organism: Macaca mulatta
Source: Gene Ontology annotations
Aspect: biological process
Evidence codes: IBA biological aspect of ancestor; IEA electronic annotation

Synthesis of DNA that proceeds from the broken 3' single-strand DNA end and uses the homologous intact duplex as the template.

Genes annotated directly (3):
- POLA1 (DNA polymerase alpha 1, catalytic subunit): involved in, IBA
- POLD4 (DNA polymerase delta 4, accessory subunit): involved in, IEA; IBA
- WRNIP1 (WRN helicase interacting protein 1): involved in, IBA; IEA

Genes annotated directly: involved in, IEA (10):
- CDKN2D (cyclin dependent kinase inhibitor 2D)
- HROB (homologous recombination factor with OB-fold)
- LOC719262
- POLE (DNA polymerase epsilon, catalytic subunit)
- POLH (DNA polymerase eta)
- RRM1 (ribonucleotide reductase catalytic subunit M1)
- RRM2 (ribonucleotide reductase regulatory subunit M2)
- RRM2B (ribonucleotide reductase regulatory TP53 inducible subunit M2B)
- SIRT1 (sirtuin 1)
- WRN (WRN RecQ like helicase)

Further genes annotated to more specific terms (3):
SYCP1 POLD3 SPATA22

Identifier: GO:0000731
Parent terms: is a DNA biosynthetic process; part of DNA repair
Child terms with annotated genes: meiotic DNA repair synthesis (2); DNA synthesis involved in UV-damage excision repair (1)
